Compound: 2-Butanone
Species: Homo sapiens
Database: DSigDB
Evidence: text mining of abstracts

Genes named with it (196):
- ABCA1: PMID 23263767, 24046444, 24780863, 20801953, 22442420, 22423265
- ACKR5: PMID 20819641, 20819641, 24489105, 24263023, 21367920, 21367920
- ADAM17: PMID 21586567, 22975374, 21617117, 21148749, 24931611, 21570469
- ADCY8: PMID 21220320, 22094061, 21143600, 20818929, 22131352, 23536361
- AGT: PMID 22322600, 22366193, 23691054, 21813469, 21813469, 22131352
- AKR1B1: PMID 22117069, 21457548, 23891090, 21456600, 21220406, 20190820
- ALK: PMID 23824577, 20526349, 24063423, 24065147, 23201355, 24114583
- APP (amyloid beta precursor protein): PMID 20600008, 20600008, 22811014, 20821260, 24103565, 21570469
- ARAF: PMID 20145135, 22238675, 24051329, 22028782, 20503247, 23701950
- ARSH: PMID 23633955, 22459351, 24708867, 22405130, 21617115, 20929976
- ASRGL1: PMID 23640496, 23592276, 20811813, 23968734, 21479680, 22396784
- ATP6V0A2: PMID 23221337, 22901811, 22901811, 23209032, 20655465, 22573716
- ATP8A2: PMID 21458501, 21441910, 21235211, 22316158, 23320839, 20377528
- AURKB: PMID 23939467, 20811975, 22260695, 21271704, 20658998, 21960225
- BBC3: PMID 24675361, 21147777, 20337986, 24970815, 22286758, 20885957
- BCL2: PMID 21483632, 20800695, 21561860, 22160627, 23411318, 23118896
- BCL2L1: PMID 23245996, 24083449, 24675361, 21193961, 23684925, 20337986
- BDNF-AS: PMID 23197404, 23023811, 22174809, 20479872, 22921460, 23865384
- CASP3: PMID 21779937, 22537548, 21671008, 23954826, 20629637, 24227856
- CASP8: PMID 20545600, 21364665, 22579651, 23590971, 21702500, 22553342
- CASP9: PMID 21193961, 21637382, 21637382, 23417518, 22560879, 24603880
- CBL: PMID 22012328, 22950499, 22448169, 23671727, 23671727, 24294133
- CBX8: PMID 21055460, 21866552, 22448169, 22307626, 20945384, 20203690
- CCN2: PMID 24637722, 25003330, 25003330, 21667293, 21667293, 21667293
- CCNB1 (cyclin B1): PMID 20694663, 23434831, 22579115, 22641227, 24004591, 21988060
- CD274: PMID 24089441, 23997828, 23870385, 23095323, 24434634, 23567227
- CD40LG: PMID 22142890, 24269278, 21182083, 22481084, 21135874, 22435554
- CD44: PMID 22086849, 23571852, 23426175, 22447278, 20718707, 20868520
- CDH2: PMID 24895403, 21195708, 23435375, 24708867, 20638445, 20353788
- CDK1: PMID 22609943, 20852630, 23434831, 24726901, 23174698, 23420885
- CDK2: PMID 19961935, 19961935, 20664058, 21929819, 20669973, 22253097
- CDK20: PMID 23380370, 22322600, 22927430, 21963493, 21342756, 23592926
- CDK4: PMID 23629830, 20874005, 23482085, 23482085, 19968499, 20945384
- CDKN2A: PMID 21195708, 23588493, 21676900, 21268275, 21660463, 24194518
- CDT1: PMID 23474388, 24264800, 21957016, 23320839, 24810962, 22076481
- CHUK: PMID 21510868, 23197404, 21875576, 22514330, 21387297, 22824620
- COG3: PMID 21505228, 21235429, 20151845, 24203949, 22231762, 23207793
- COX8C: PMID 21044800, 23974980, 22787058, 23420885, 24277696, 22962324
- CROT: PMID 20606319, 21428916, 21182083, 21182083, 21135874, 22435554
- CSF1: PMID 23106302, 19801501, 22028782, 22481084, 21479680, 22274920
- CSF2: PMID 20398804, 24928310, 21506110, 23620576, 23620576, 23687087
- CXXC1: PMID 20828639, 24263023, 20459645, 24216994, 22421411, 20056194
- CYCS: PMID 21964507, 22848597, 23481492, 21964438, 21380726, 22922669
- CYP2C8: PMID 22870894, 23749901, 22910291, 23872713, 21914460, 20571736
- CYSLTR2: PMID 20004456, 22927430, 20980993, 24782546, 20529825, 22447278
- DDR2: PMID 22665799, 24285704, 22988910, 24747911, 24550116, 21789202
- DECR1: PMID 23316198, 23746981, 21297032, 22198504, 21620958, 21077177
- DHFR: PMID 24203949, 21220320, 23592276, 23792190, 24345884, 22941213
- DUSP8: PMID 23127286, 19896936, 19801501, 22375047, 22375047, 22197448
- EDN1: PMID 21474816, 22094061, 22912821, 21442473, 23203972, 21620958
- EGF: PMID 24203464, 20051520, 23219535, 21062576, 20071468, 22388103
- EGFR: PMID 21235429, 22493501, 24958104, 24958104, 24706655, 21960225
- EIF4A1: PMID 21047768, 22392765, 23707523, 22556409, 20008839, 20889731
- EIF4EBP1: PMID 23077579, 20609351, 23707523, 22556409, 20221697, 24339963
- ELF3: PMID 21734448, 24695557, 22253748, 22158614, 20508797, 21203833
- EPHB2: PMID 21509657, 23829214, 21768338, 23737812, 23528948, 20811975
- ERBB2: PMID 21930937, 23523553, 21630605, 21483099, 23707532, 22552284
- ERBB3 (erb-b2 receptor tyrosine kinase 3): PMID 24004948, 23543055, 22503980, 22376253, 22552284, 22579651
- EREG: PMID 20406620, 20406620, 22964644, 21541704, 20190820, 19818101
- ESR1: PMID 23152630, 20045011, 19609946, 23821363, 23603302, 22776333
- ETS1: PMID 20356956, 23216019, 23966295, 23209876, 22396784, 22613973
- F9: PMID 21257914, 22376167, 22556410, 20451919, 20451919, 21750859
- FGF13 (fibroblast growth factor 13): PMID 22105580, 23749297, 21351506, 20946138, 23786209, 24667757
- FGF23 (fibroblast growth factor 23): PMID 21976371, 21472778, 21472778, 23872713, 20717920, 20717920
- FLT1: PMID 20736856, 22515704, 24460304, 21081656, 24773940, 24549815
- FN1: PMID 22094331, 22556410, 22248055, 20056194, 20889506, 23987339
- FOXO1: PMID 20868529, 20709952, 22343918, 21902673, 23732116, 23404573
- FOXO3: PMID 20885957, 22579651, 21628402, 23536361, 20012470, 23386286
- GCG: PMID 20040695, 20040695, 22751695, 22263360, 22263360, 22895780
- GLI2: PMID 24716415, 23589028, 21908648, 21077177, 23047827, 23900299
- GNA11: PMID 23464620, 21828154, 23752084, 22515704, 23975010, 23714557
- GNAQ: PMID 21828154, 22253748, 23752084, 22515704, 23975010, 23714557
- HEBP1: PMID 21155602, 20302373, 20956535, 23074199, 22511233, 22917978
- HMOX1 (heme oxygenase 1): PMID 20302373, 20302373, 23984087, 23984087, 23074199, 22511233
- HPD: PMID 24894773, 23894405, 21811607, 20551945, 22140652, 20164223
- HRAS: PMID 21235429, 23800114, 23820584, 20303012, 23707670, 22082529
- ICAM1: PMID 20875828, 20459645, 23589028, 23417849, 23417849, 23085506
- IDE: PMID 19906679, 19906679, 20354136, 22701736, 21585337, 22882361
- IFNA1: PMID 20974987, 23535064, 22747600, 23878189, 22463716, 22985631
- IGF1: PMID 22460905, 23278864, 22154278, 20821260, 23454899, 24333914
- IGF1R: PMID 23658296, 23658296, 22871572, 23454899, 20551945, 21220406
- IGFBP1: PMID 20309957, 22537549, 23278864, 23541948, 22432005, 20821260
- IL10: PMID 21853302, 21703864, 19891735, 24561579, 21367976, 23836896
- IL13: PMID 22573806, 23209876, 21367976, 23836896, 24858619, 24858619
- IL2: PMID 24577748, 20738419, 24631982, 23369684, 20201035, 20138987
- IL27: PMID 22219320, 22540331, 21367976, 21367976, 23590971, 23590971
- IL3: PMID 21044800, 21698228, 21954285, 24116827, 22086674, 22967375
- IL6: PMID 20483735, 21278254, 21469095, 21853302, 20878769, 22432005
- INS (insulin): PMID 25001936, 19243475, 22459351, 21901595, 20044781, 23350546
- INSR: PMID 21671008, 23350546, 21776823, 22249904, 23201355, 20929976
- IRF6: PMID 21469095, 23324175, 20398804, 20827308, 21317307, 21428916
- IRS4: PMID 19879250, 21119656, 21119656, 23771793, 20383279, 23386514
- ISYNA1: PMID 23764028, 22953812, 22787058, 21742048, 23085506, 22209711
- JAK2: PMID 20032210, 22855618, 20138049, 21509655, 20679476, 23714533
- KDR: PMID 21658027, 23454747, 19890601, 20456006, 23826635, 22707147
- KIT: PMID 21235437, 19937254, 23248252, 22876817, 24962553, 21125679
- KRIT1: PMID 23777258, 20071468, 20304701, 20688134, 22114773, 21349850
- KRT8: PMID 24722398, 20045011, 24012955, 24136223, 24303063, 21994950
- KSR1: PMID 21518958, 23250398, 20945381, 21435442, 22206009, 20876746
- LEP: PMID 20032210, 23530005, 23653387, 24819473, 23417849, 24304284
- LIF: PMID 23746443, 20336530, 21789202, 21390254, 24710148, 22701736
- MAP2K2: PMID 21628578, 22753777, 21509657, 21248478, 21049563, 22998872
- MAP2K3: PMID 19887070, 22164285, 21419340, 23535064, 22747600, 20067578
- MAP2K4: PMID 23263767, 24780863, 24908122, 20801953, 23341468, 23607596
- MAP2K6: PMID 22164285, 22984552, 20802223, 23535064, 20067578, 20869211
- MAP3K1: PMID 22753777, 19887070, 22665799, 20149254, 22711497, 21271704
- MAPK14: PMID 22410117, 21689083, 21689083, 19950198, 20130271, 20413844
- MAPK3: PMID 20149254, 21726994, 20596659, 22428032, 19920141, 20626167
- MAPK8: PMID 21419340, 21420785, 24292834, 19995368, 20945381, 20804750
- MAPK8IP2: PMID 22870894, 24292834, 22882361, 20156194, 21466707, 22364742
- MCL1: PMID 21879387, 24299309, 19935717, 20071162, 21632463, 23684925
- MET: PMID 24551032, 22714415, 21829017, 20551945, 21266357, 24931611
- MITF: PMID 19937254, 22086674, 23556341, 23792190, 25045707, 21442473
- MMP1: PMID 21556737, 23111328, 20300218, 22087578, 22546605, 21344389
- MMP13: PMID 21278254, 22158614, 21075784, 21075784, 21953132, 22087578
- MMP2 (matrix metallopeptidase 2): PMID 24343777, 24343777, 22580051, 22580051, 22178087, 23818926
- MMP3: PMID 21195708, 21867693, 21556737, 24338924, 25003330, 21953132
- MMP9: PMID 20093107, 20093107, 22821546, 21159820, 24601751, 20353788
- MMVP1: PMID 20953701, 23907041, 24847881, 24194472, 21399968, 21325828
- MPO: PMID 22195594, 21477122, 23416364, 21735232, 20668392, 23677474
- MPP2: PMID 20028985, 20694663, 20694663, 23386997, 23386997, 20503247
- MRPL23: PMID 23997828, 23870385, 24365500, 23567227, 23533766, 23608443
- MTG1: PMID 20194776, 22558375, 21712392, 25034098, 23215245, 21813649
- MTOR: PMID 21469110, 20101735, 24676456, 24011934, 22902509, 21994950
- MXD3: PMID 22880011, 23547561, 19995910, 19890017, 22927430, 21131601
- MYC: PMID 22086413, 22500798, 23770848, 22463982, 23639941, 20402410
- NFKB1: PMID 21641936, 20405270, 20403072, 19898747, 20459645, 20056194
- NFKB2: PMID 20403072, 24657783, 24778454, 20716444, 23776571, 20188089
- NGF: PMID 20138971, 21762482, 23954826, 23669261, 23669261, 20045494
- NRAS: PMID 22968732, 24419498, 20392691, 23739925, 24713450, 24258979
- NRG1: PMID 21319222, 21967732, 23199222, 23199222, 22216327, 23943608
- NSG1: PMID 21368895, 21660463, 24136223, 22921303, 22448169, 23434831
- OPTN: PMID 23160800, 23160800, 21631990, 24667377, 24489105, 19898747
- PARP2: PMID 24727989, 21444672, 24265409, 22450688, 20301194, 21859842
- PAX3 (paired box 3): PMID 22573716, 23341544, 20945384, 21617849, 22641227, 21697238
- PCNA: PMID 21699895, 21826707, 24194472, 20040695, 22819701, 22535643
- PDGFRB: PMID 19890601, 23591401, 24732172, 20698202, 23102194, 21081656
- PDK1: PMID 21037231, 22306870, 22415093, 24825855, 20875407, 23817184
- PDX1: PMID 24227856, 20218811, 22821618, 24685132, 22875710, 23248303
- PGP: PMID 21403838, 22747600, 21457548, 22090358, 24189697, 21119656
- PHETA1: PMID 23143980, 24442204, 20461527, 23835698, 24812670, 24376185
- PI3: PMID 21960225, 21779505, 24265409, 20638445, 21342756, 24726901
- PIK3CD: PMID 20609351, 21822122, 22662154, 23082003, 22101421, 20699365
- PKN1: PMID 23653349, 21371233, 21037231, 21037231, 20526801, 22238675
- PLAT: PMID 19945525, 23175175, 21631990, 20350353, 23353996, 21174002
- PLAU: PMID 23897718, 22519471, 21354245, 23262364, 23746981, 22575563
- POLD4: PMID 21452291, 23212155, 20800695, 21461585, 19937254, 21235211
- POTEF: PMID 24070252, 20044781, 20044781, 21152038, 22496642, 23159055
- PPARG: PMID 20307629, 19243475, 20338920, 21658027, 21631990, 23454747
- PRDX2: PMID 21586567, 23226356, 24466113, 23785126, 20654718, 23669261
- PRRT2: PMID 20871643, 23993961, 20431074, 21954285, 22808094, 20435084
- PTEN: PMID 21930937, 21422497, 23453810, 20609351, 23085539, 21632463
- PTK2 (protein tyrosine kinase 2): PMID 21483099, 23111328, 23987339, 23624919, 22800863, 24637722
- PTK2B (protein tyrosine kinase 2 beta): PMID 20101735, 21901595, 22737980, 19758790, 24796659, 22811489
- RAC1 (Rac family small GTPase 1): PMID 23653349, 24750242, 24070252, 20353788, 21940631, 21851337
- RAF1: PMID 21436606, 24863296, 22318779, 23993095, 20599825, 22114332
- RASGRF1: PMID 20642684, 23210697, 20071468, 21734448, 24551032, 22418436
- RHO: PMID 20079359, 21835307, 21567393, 24864047, 21945936, 23362023
- RNASEH2A: PMID 20942268, 21586567, 19874462, 20004456, 21385599, 20852630
- ROCK1: PMID 21390254, 20531982, 19995910, 19995910, 20147383, 20147383
- ROS1: PMID 24974327, 24466113, 20629637, 21055460, 22472731, 23378107
- RPS6KB1: PMID 23707523, 24036549, 24780380, 24345884, 24055054, 21738705
- RUNX2: PMID 24269278, 20590658, 22158614, 23593111, 20811813, 20007706
- SCARNA5: PMID 22266745, 22614999, 24100802, 20663132, 22475378, 24676782
- SERPINB2: PMID 21212994, 21212994, 22483454, 22483454, 22087578, 21947785
- SETD2: PMID 22604887, 23049945, 21320746, 20723591, 22787058, 21554319
- SGSM3: PMID 19887070, 22855160, 21248478, 21316218, 20051520, 23290787
- SLC22A3: PMID 22784186, 20354136, 23435375, 22463982, 22689653, 23437179
- SLC25A20: PMID 20479872, 23865384, 20399908, 22543197, 23974980, 23054684
- SLC7A1: PMID 21477122, 21518958, 24974327, 24648569, 23980654, 25068805
- SMAD2: PMID 22880011, 20590658, 21131601, 23437179, 24561579, 24714800
- SMC3: PMID 21444672, 23888996, 24675361, 19968499, 22240786, 24576621
- SOX2 (SRY-box transcription factor 2): PMID 20354136, 22463982, 22689653, 24881998, 23642058, 24305372
- SRC: PMID 24501308, 22432005, 23835698, 22310287, 23624919, 22241959
- STAT1: PMID 22114332, 24182651, 22970192, 22985631, 21466707, 22006557
- STAT3 (signal transducer and activator of transcription 3): PMID 24710148, 24312439, 20032210, 21853302, 21444672, 22701736
- STK11: PMID 22425996, 21220320, 22154278, 23592276, 22941213, 21813469
- TAOK1: PMID 22327383, 24204381, 20710027, 22364742, 21182083, 20451919
- TFE3: PMID 22906417, 21660063, 22418436, 22668349, 22034893, 24931611
- TLK2: PMID 22880011, 20140229, 24606495, 23778311, 24491810, 21982772
- TLR4: PMID 20814675, 22189943, 23324175, 23324175, 25020704, 20827308
- TNF: PMID 19945525, 22797388, 22069638, 20654718, 21617117, 21377524
- TNFRSF10B: PMID 24242915, 21738740, 21702500, 22848091, 22848091, 21044953
- TP53: PMID 21510868, 22847612, 22425996, 21671008, 23588493, 22921303
- TPM3: PMID 22722843, 22967375, 22965424, 23825585, 23099802, 22684718
- TRAPPC9: PMID 23977125, 23327923, 22539857, 20202468, 20723591, 22645299
- TSC1 (TSC complex subunit 1): PMID 20432470, 23993961, 22661223, 22737980, 23733505, 20060826
- USO1: PMID 21147777, 21421289, 20606319, 20156194, 22194894, 20300218
- VCAM1: PMID 21631990, 23589028, 24100802, 24100802, 22137262, 22137262
- VEGFA: PMID 23582187, 23266606, 23266606, 21091268, 21624769, 20456006
- VIM (vimentin): PMID 23482085, 22248055, 22847003, 22198183, 22613718, 21093414
- VIPR1: PMID 22855160, 20599825, 20434520, 23360980, 20564197, 22684368
- WDR77: PMID 19874462, 23043685, 22707147, 22322600, 23592926, 22563889
- YWHAG (tyrosine 3-monooxygenase/tryptophan 5-monooxygenase activation protein gamma): PMID 21378171, 23737487, 24332066, 23714557, 23714557, 22164275
- ZHX2: PMID 21235429, 20149254, 23763998, 23667175, 24643257, 22239440
- ZNF234: PMID 22428032, 23468876, 19913601, 19931294, 21354245, 21354245
